# sterol 14-demethylase activity

Organism: Macaca mulatta
Source: Gene Ontology annotations
Aspect: molecular function
Evidence codes: IEA electronic annotation

Catalysis of the reaction: a 14alpha-methyl steroid + 3 O2 + 3 reduced [NADPH-hemoprotein reductase] = a delta14 steroid + formate + 4 H+ + 4 H2O + 3 oxidized [NADPH-hemoprotein reductase].

Genes annotated directly (1):
- CYP51A1 (cytochrome P450 family 51 subfamily A member 1): enables, IEA

Identifier: GO:0008398
Parent terms: is a oxidoreductase activity, acting on paired donors, with incorporation or reduction of molecular oxygen, reduced flavin or flavoprotein as one donor, and incorporation of one atom of oxygen; is a demethylase activity
